# positive regulation of cellular response to amino acid starvation (GO:1903833)

Organism: Saccharomyces cerevisiae
Source: YeastEnrichr library GO Biological Process 2018
Set type: genes annotated to a Gene Ontology biological process

Genes (9):
GCN2, GCN3, GCN4, GIR2, NPR2, NPR3, RBG1, RBG2, YAP7
